Hyou1
Rattus norvegicus, miEAA, miRTarBase mature

microRNAs (3):
rno-miR-215, rno-miR-27a-3p, rno-miR-292-5p
